Organism: Homo sapiens
Source: DisGeNET, all sources
Class: Finding

Score 0.1 to 0.3 (6):
- MTR (5-methyltetrahydrofolate-homocysteine methyltransferase)
- MTRR (5-methyltetrahydrofolate-homocysteine methyltransferase reductase)
- PRDX1 (peroxiredoxin 1)
- MMACHC (metabolism of cobalamin associated C)
- MMADHC (metabolism of cobalamin associated D)
- LMBRD1 (LMBR1 domain containing 1)

Disease: Decreased methionine synthase activity
UMLS: C1848580
